Zaki syndrome
Rattus norvegicus, Rat Genome Database disease ontology annotations

A syndrome characterized by developmental delay, progressive microcephaly, short stature, and dysmorphic features including sparse scalp hair, cupped ears, wide nose and mouth, short philtrum, and high-arched palate that has material basis in homozygous or compound heterozygous mutation in the WLS gene on chromosome 1p31.3. Additional variable features may include ocular, skeletal, cardiac, and renal anomalies.

Identifier: DOID:0070473
Synonyms: MICROCEPHALY, PROGRESSIVE, WITH DEVELOPMENTAL DELAY, CUPPED EARS, AND DYSMORPHIC FEATURES; WLS-RELATED CONDITION; WLS SYNDROME; ZKS
Parent terms: is a autosomal recessive disease; is a microcephaly; is a syndrome; is a Congenital Abnormalities; is a Dwarfism; is a Developmental Disabilities
Evidence codes: ISO sequence orthology; ISS sequence or structural similarity

Genes annotated directly (1):
- Wls (Wnt ligand secretion mediator): ISO from OMIM; ISS from MouseDO
